Relations of Homo sapiens GEN1 in curated interaction databases, through Pathway Commons

GEN1 interacts with ANAPC2 (BioGRID) [PMID 34079125]; ANLN (BioGRID) [PMID 31586073]; ATF1 (BioGRID) [PMID 25192599]; CEP135 (IntAct/BioGRID) [PMID 26638075, 34079125]; CUL3 (BioGRID) [PMID 35563538]; DCTN1 (BioGRID) [PMID 34079125]; FUS (BioGRID) [PMID 25192599]; HUNK (IntAct) [PMID 35914814]; KIF14 (BioGRID) [PMID 31586073]; KIF23 (BioGRID) [PMID 31586073]; KRAS (IntAct/BioGRID) [PMID 30194290, 34079125]; MAPRE3 (BioGRID) [PMID 34079125]; MIB1 (BioGRID) [PMID 31462741]; NRAS (IntAct/BioGRID) [PMID 30194290]; ODF2 (IntAct/BioGRID) [PMID 26638075]; PLEKHA4 (BioGRID) [PMID 31091453]; PLOD3 (BioGRID) [PMID 33961781]; PRKN (BioGRID) [PMID 35256949]; RAC3 (BioGRID) [PMID 31871319]; RMDN3 (BioGRID) [PMID 32877691]; STAU1 (BioGRID) [PMID 36232890]; SYNE3 (BioGRID) [PMID 34079125]; TNFRSF1B (BioGRID) [PMID 33961781]; TRIM36 (BioGRID) [PMID 34079125]; YWHAG (IntAct/BioGRID) [PMID 36931259].
GEN1 interacts with YWHAH (IntAct/BioGRID) [PMID 36931259]; ZRANB1 (BioGRID) [PMID 35944360].